# PARP10

Organism: Homo sapiens
Source: miEAA, miRTarBase mature

microRNAs (3):
- hsa-miR-132-3p
- hsa-miR-335-5p
- hsa-miR-421
